Organism: Homo sapiens
Source: Enrichr library PFOCR Pathways 2023
Set type: genes read from a pathway figure of a published paper
Resource: https://pfocr.wikipathways.org/

Genes (10):
ATF4, ATF6, ATG16L1, BCL2, BECN1, DDIT3, EIF2AK3, ERN1, MTOR, XBP1

Gene list: PMC7408018 F2
Study: PMC7408018
